Organism: Mus musculus
Source: Gene Ontology annotations
Aspect: biological process
Evidence codes: IEA electronic annotation; IMP mutant phenotype; ISO sequence orthology

Genes annotated directly (8):
- Polg2 (polymerase (DNA directed), gamma 2, accessory subunit): acts upstream of or within, IMP PMID:23197651
- Cfh (complement component factor h): acts upstream of or within, IMP PMID:30705315
- Parp1 (poly (ADP-ribose) polymerase family, member 1): acts upstream of or within, ISO PMID:25378300
- Tk2: acts upstream of or within, IMP PMID:18467430
- Top3a (topoisomerase (DNA) III alpha): involved in, IEA; ISO
- Sesn2 (sestrin 2): acts upstream of or within, IMP PMID:22958918
- Mtnap1: involved in, IMP PMID:37676315
- Gimap3 (GTPase, IMAP family member 3): acts upstream of or within, IMP PMID:20976251

Further genes annotated to more specific terms (15):
- Chchd4 (coiled-coil-helix-coiled-coil-helix domain containing 4)
- Dna2 (DNA replication helicase/nuclease 2)
- Dnaja3 (DnaJ heat shock protein family (Hsp40) member A3)
- Endog (endonuclease G)
- Lig3 (ligase III, DNA, ATP-dependent)
- Mgme1
- Neurl4 (neuralized E3 ubiquitin protein ligase 4)
- Polg (polymerase (DNA directed), gamma)
- Primpol (primase and polymerase (DNA-directed))
- Rnaseh1 (ribonuclease H1)
- Rrm1 (ribonucleotide reductase M1)
- Rrm2b (ribonucleotide reductase M2 B (TP53 inducible))
- Ssbp1 (single-stranded DNA binding protein 1)
- Trp53 (transformation related protein 53)
- Twnk (twinkle mtDNA helicase)

GO term: mitochondrial DNA metabolic process
The chemical reactions and pathways involving mitochondrial DNA.
Identifier: GO:0032042
Synonyms: mitochondrial DNA metabolism; mtDNA metabolic process; mtDNA metabolism
Parent terms: is a DNA metabolic process
Child terms with annotated genes: mitochondrial DNA replication (12); mitochondrial DNA catabolic process (1); mitochondrial DNA repair (8)
